PFOCR Pathway Figure Associations 2024
Organism: Homo sapiens
Source: Harmonizome
Sets of genes/proteins extracted from pathway figures in research publications using optical character recognition, updated for 2024

## PMC11003275__F1
Schematic chart for molecular mechanisms of metabolic dysregulation in DCM (Pathway Figure Optical Character Recognition, )
Genes: CD36, CPT2, FAS

## PMC10138709__F3
Canonical and non-canonical Wnt signalling (Pathway Figure Optical Character Recognition, )
Genes: APC, ATF2, CAT, RHO

## PMC1998879__F2
Molecular pathway associated with neuronal migration (Pathway Figure Optical Character Recognition, )
Genes: DAB1, DCX, NDEL1, VLDLR

## PMC10136831__F3
Crosstalk between PGE2 and EGFR (Pathway Figure Optical Character Recognition, )
Genes: CXCL1, CXCR2, EGF, EGFR, SRC, TF

## PMC10844364__F2
Novel acylations participate in head and neck cancer metastasis (Pathway Figure Optical Character Recognition, )
Genes: EGFR, HDAC3, RAB27A, TF, TG, ZDHHC13

## PMC10758887__F16
Current biomarkers and treatment strategies in Alzheimer disease: An overview and future perspectives (Pathway Figure Optical Character Recognition, )
Genes: APC, CTNNB1, DKK1, LRP5, LRP6

## PMC2360544__F2
Novel therapeutic targets and proposed mechanisms of androgen resistance (text in red) in hormone refractory prostate cancer (Pathway Figure Optical Character Recognition, )
Genes: ADAR, AR, MTOR, TMPRSS2

## PMC11054859__F6
KEGG pathway (hsa05226 gastric cancer) (Pathway Figure Optical Character Recognition, )
Genes: APC, MUC2, POLK, SHH, SMAD4

## PMC2528845__F2
Intracellular signaling activated through FGFRs (Pathway Figure Optical Character Recognition, )
Genes: FRS2, GAB1, GRB2, SHE

## PMC11204099__F8
Chlorogenic acid and cinnamaldehyde synergism on Akt-mediated signaling pathway downstream target proteins (Pathway Figure Optical Character Recognition, )
Genes: CDH1, CDH2, MMP9, PDK1

## PMC10886007__F2
Mitochondria-dependent apoptosis pathway (Pathway Figure Optical Character Recognition, )
Genes: BAX, BCL2, BID, ENDOG, HTRA2

## PMC10380440__F2
Sexual Dimorphism of Skeletal Muscle in a Mouse Model of Breast Cancer: A Functional and Molecular Analysis (Pathway Figure Optical Character Recognition, )
Genes: CASQ2, HRC, RYR2, TRDN

## PMC101242__F7
Up-regulation of RAD51 in 8-MOP-treated cells (Pathway Figure Optical Character Recognition, )
Genes: RAD50, RAD51, RAD52

## PMC11121248__F7
Two separate mechanisms for the role of MerTK and ENG in TNBC progression (Pathway Figure Optical Character Recognition, )
Genes: ENG, MERTK, MYC

## PMC2516423__F1
The control of erythropoietin synthesis by the oxygen sensing pathway.In the presence of oxygen HIFalpha is hydroxylated by the prolyl hydroxylase PHD2 and once modified the von Hippel Lindau (VHL) protein is able to bind (Pathway Figure Optical Character Recognition, )
Genes: EPO, VHL

## PMC2491599__F2
Wnt canonical signaling pathway (Pathway Figure Optical Character Recognition, )
Genes: APC, CER1, JUN, MMP7, MYC, WIF1

## PMC10215516__F2
PI3K/AKT/mTOR signaling pathway activation in HPV-positive HNCs (Pathway Figure Optical Character Recognition, )
Genes: MTOR, PTEN, SLPI

## PMC2695202__F2
Emerging anti-inflammatory therapy (Pathway Figure Optical Character Recognition, )
Genes: CCL2, CCR2, CXCL1, CXCR2, HDAC2, SLPI

## PMC3196283__F1
BER pathways BER is initiated by a damage specific DNA glycosylase and APE1 that excise the damaged base and incise the arising abasic site, respectively generating a DNA single strand break with a 5'-sugar phosphate (Pathway Figure Optical Character Recognition, )
Genes: FEN1, PCNA, POLB, XRCC1

## PMC10921469__F9
TRPM4 and TRPM5 mediate Na+ influx upon stimulation with bitter compounds and carbachol (acetylcholine) in parietal cells from the cell line HGT-1 as major signaling pathway (Pathway Figure Optical Character Recognition, )
Genes: C2, TRPM4, TRPM5

## PMC10242999__F2
Tissue factor (coagulation factor III): a potential double-edge molecule to be targeted and re-targeted toward cancer (Pathway Figure Optical Character Recognition, )
Genes: CDC42, JAK2, SRC, TF

## PMC2585593__F1
Diagrammatic representation of pathways associated with aroma production and links to associated metabolic activities (Pathway Figure Optical Character Recognition, )
Genes: ACD, ADA, ATF1, ATF2

## PMC10137108__F3
Long non-coding RNA that regulates osteosarcoma invasion and metastasis (Pathway Figure Optical Character Recognition, )
Genes: FGFR3

## PMC11016524__F2
Understanding PI3K/Akt/mTOR signaling in squamous cell carcinoma: mutated PIK3CA as an example (Pathway Figure Optical Character Recognition, )
Genes: C2, CSH2, PTEN, TSC1, TSC2

## PMC10374606__F8
Prx II knock-down HaCaT cells are sensitive to H2O2 stimulation (Pathway Figure Optical Character Recognition, )
Genes: APAF1, GSK3B, PRX

## PMC108819__F8
Signalling pathways for EGF activation of c-jun (Pathway Figure Optical Character Recognition, )
Genes: ATF1, EGF, GRB2, MEF2D

## PMC10957538__F3
Impact of particulate matter (PM) on airway remodelling (Pathway Figure Optical Character Recognition, )
Genes: CD4, CXCL1, CXCL8, IL5, WNT5A

## PMC2491602__F6
TNFA signaling pathway (Pathway Figure Optical Character Recognition, )
Genes: FADD, TRADD, TRAF2

## PMC199181__F3
The NFKB pathway by viruses (Pathway Figure Optical Character Recognition, )
Genes: TNF, TRADD, TRAF2

## PMC10138955__F5
Comparative Genomic Analysis of a Methylorubrum rhodesianum MB200 Isolated from Biogas Digesters Provided New Insights into the Carbon Metabolism of Methylotrophic Bacteria (Pathway Figure Optical Character Recognition, )
Genes: CA1, ELL, MAL

